GO term: 'de novo' GDP-L-fucose biosynthetic process
Species: Arabidopsis thaliana
Database: Gene Ontology annotations
Description: The chemical reactions and pathways resulting in the formation of GDP-L-fucose from GDP-D-mannose via GDP-4-dehydro-6-deoxy-D-mannose, requiring the functions of GDP-mannose 4,6-dehydratase (EC:4.2.1.47) and GDP-L-fucose synthase (EC:1.1.1.271).
Identifier: GO:0042351
Synonyms: 'de novo' GDP-L-fucose anabolism; 'de novo' GDP-L-fucose biosynthesis; 'de novo' GDP-L-fucose formation; 'de novo' GDP-L-fucose synthesis; GDP-L-fucose biosynthesis, de novo pathway; GDP-L-fucose biosynthetic process, de novo pathway
Parent terms: is a GDP-mannose metabolic process; is a GDP-L-fucose biosynthetic process
Aspect: biological process
Evidence codes: IBA biological aspect of ancestor; IEA electronic annotation; IMP mutant phenotype

Genes annotated directly (4):
- GER1: involved in, IEA
- GER2: involved in, IEA
- GMD1 (GDP-D-mannose 4,6-dehydratase 1): involved in, IBA; IEA
- MUR1 (NAD(P)-binding Rossmann-fold superfamily protein): acts upstream of or within, IMP PMID:9050909 | involved in, IBA; IEA
